organic anion transmembrane transporter activity (GO:0008514)
Drosophila melanogaster, FlyEnrichr library GO Molecular Function 2018

Set type: genes annotated to a Gene Ontology molecular function

Genes (18):
Oatp30B, Oatp26F, Oatp33Eb, Prestin, SCaMC, Oatp58Db, CG14511, Oatp74D, Papst2, Oatp58Da, Oatp33Ea, Oatp58Dc, w, frc, Efr, sll, l(2)03659, PMP34
